Organism: Xenopus tropicalis
Source: Gene Ontology annotations
Aspect: molecular function
Evidence codes: IBA biological aspect of ancestor; IEA electronic annotation

Genes annotated directly (1):
- ahsa1: enables, IEA; IBA

Genes annotated directly: enables, IEA (4):
gtf2h4 hscb tor1aip1 tor1aip2

Genes annotated directly: enables, IBA (10):
atp1b3, dnaja1, dnaja4, dnajc19, dnaja4.2, atp1b2, dnaja2, dnajc15, atp1b1, atp4b

GO term: ATPase activator activity
Binds to and increases the activity of an ATP hydrolysis activity.
Identifier: GO:0001671
Synonyms: ATPase stimulator activity
Parent terms: is a molecular function activator activity
